NUBP1
Homo sapiens, Harmonizome dataset Pathway Commons Protein-Protein Interactions

nucleotide binding protein 1. NUBP1 is a member of the NUBP/MRP subfamily of ATP-binding proteins (Nakashima et al., 1999 [PubMed 10486206]).[supplied by OMIM, Mar 2008] (NCBI Entrez Gene Database, 4682)

Link: http://www.ncbi.nlm.nih.gov/gene/4682
Set type: interacting protein
Association: protein-protein associations from low-throughput or high-throughput protein-protein interaction data
Measurement: association by data aggregation

Genes (29):
NUBP2, SPRY2, ARIH2, API5, UBQLN1, PDLIM1, RCCD1, ABCB7, CIAPIN1, TAF1, FKBP9, DFFB, DCTPP1, EHD1, STK39, CIAO2B, CIAO1, MYC, GNPDA1, MAX, UBC, XPNPEP1, NRF1, HK2, CIAO3,
MMS19, NOL3, NDOR1, NDN
